Organism: Homo sapiens
Source: Enrichr library Orphanet Augmented 2021
Set type: genes associated with a disease
Resource: http://www.orphadata.org/

Genes (101):
- MGRN1 (mahogunin ring finger 1)
- DLGAP4 (DLG associated protein 4)
- ZNF865 (zinc finger protein 865)
- TBC1D25 (TBC1 domain family member 25)
- MED15 (mediator complex subunit 15)
- RAPGEF1 (Rap guanine nucleotide exchange factor 1)
- EPS15L1 (epidermal growth factor receptor pathway substrate 15 like 1)
- SLC9A1 (solute carrier family 9 member A1)
- TFE3 (transcription factor binding to IGHM enhancer 3)
- CTDSP2 (CTD small phosphatase 2)
- FBRS (fibrosin)
- BICRA (BRD4 interacting chromatin remodeling complex associated protein)
- PHF1 (PHD finger protein 1)
- ZFAND3 (zinc finger AN1-type containing 3)
- PTPN23 (protein tyrosine phosphatase non-receptor type 23)
- CRTC3 (CREB regulated transcription coactivator 3)
- PRR12 (proline rich 12)
- VAMP2 (vesicle associated membrane protein 2)
- CIC (capicua transcriptional repressor)
- RNPEPL1 (arginyl aminopeptidase like 1)
- SLC44A2 (solute carrier family 44 member 2 (CTL2 blood group))
- KDM6B (lysine demethylase 6B)
- CHD3 (chromodomain helicase DNA binding protein 3)
- ZBTB4 (zinc finger and BTB domain containing 4)
- MNT (MAX network transcriptional repressor)
- GNAI2 (G protein subunit alpha i2)
- PPP1R12C (protein phosphatase 1 regulatory subunit 12C)
- ARHGAP1 (Rho GTPase activating protein 1)
- CSNK1D (casein kinase 1 delta)
- PHF21A (PHD finger protein 21A)
- MINK1 (misshapen like kinase 1)
- MRTFA (myocardin related transcription factor A)
- TBC1D10B (TBC1 domain family member 10B)
- CRTC2 (CREB regulated transcription coactivator 2)
- MECP2 (methyl-CpG binding protein 2)
- ZNF592 (zinc finger protein 592)
- VPS39 (VPS39 subunit of HOPS complex)
- ZSWIM8 (zinc finger SWIM-type containing 8)
- LRCH4 (leucine rich repeats and calponin homology domain containing 4)
- SETD1B (SET domain containing 1B, histone lysine methyltransferase)
- CTDNEP1 (CTD nuclear envelope phosphatase 1)
- PPP1R9B (protein phosphatase 1 regulatory subunit 9B)
- ULK1 (unc-51 like autophagy activating kinase 1)
- GRK2 (G protein-coupled receptor kinase 2)
- MEF2D (myocyte enhancer factor 2D)
- ARAP1 (ArfGAP with RhoGAP domain, ankyrin repeat and PH domain 1)
- BCL9L (BCL9 like)
- ZMIZ2 (zinc finger MIZ-type containing 2)
- WDTC1 (WD and tetratricopeptide repeats 1)
- TLE5 (TLE family member 5, transcriptional modulator)
- SEPTIN9 (septin 9)
- PXN (paxillin)
- FAM193B (family with sequence similarity 193 member B)
- HDAC7 (histone deacetylase 7)
- SF1 (splicing factor 1)
- PACS1 (phosphofurin acidic cluster sorting protein 1)
- DENND4B (DENN domain containing 4B)
- TNK2 (tyrosine kinase non receptor 2)
- TRIM62 (tripartite motif containing 62)
- ARHGEF1 (Rho guanine nucleotide exchange factor 1)
- PRKACA (protein kinase cAMP-activated catalytic subunit alpha)
- PRR14 (proline rich 14)
- IQSEC1 (IQ motif and Sec7 domain ArfGEF 1)
- FOXJ2 (forkhead box J2)
- MYO9B (myosin IXB)
- KDM2A (lysine demethylase 2A)
- POLR2A (RNA polymerase II subunit A)
- EEIG1 (estrogen-induced osteoclastogenesis regulator 1)
- DGKZ (diacylglycerol kinase zeta)
- ADD1 (adducin 1)
- RIPOR1 (RHO family interacting cell polarization regulator 1)
- LTBP3 (latent transforming growth factor beta binding protein 3)
- FHIP2B (FHF complex subunit HOOK interacting protein 2B)
- ABTB1 (ankyrin repeat and BTB domain containing 1)
- CAMTA2 (calmodulin binding transcription activator 2)
- PITPNM1 (phosphatidylinositol transfer protein membrane associated 1)
- MED25 (mediator complex subunit 25)
- ATXN2L (ataxin 2 like)
- TSC22D4 (TSC22 domain family member 4)
- RNF44 (ring finger protein 44)
- PIP5K1C (phosphatidylinositol-4-phosphate 5-kinase type 1 gamma)
- PRKD2 (protein kinase D2)
- PHF12 (PHD finger protein 12)
- SP2 (Sp2 transcription factor)
- GRAMD1A (GRAM domain containing 1A)
- RELA (RELA proto-oncogene, NF-kB subunit)
- TBC1D17 (TBC1 domain family member 17)
- TESK1 (testis associated actin remodelling kinase 1)
- MOB3A (MOB kinase activator 3A)
- ZYX (zyxin)
- YPEL3 (yippee like 3)
- MBD6 (methyl-CpG binding domain protein 6)
- RERE (arginine-glutamic acid dipeptide repeats)
- LRP10 (LDL receptor related protein 10)
- EML3 (EMAP like 3)
- ANKRD13D (ankyrin repeat domain 13D)
- ZER1 (zyg-11 related cell cycle regulator)
- TRIM8 (tripartite motif containing 8)
- MARK2 (microtubule affinity regulating kinase 2)
- TGFB1 (transforming growth factor beta 1)
- RAB11B (RAB11B, member RAS oncogene family)

Gene set: Intellectual disability-craniofacial dysmorphism-cryptorchidism syndrome ORPHA:329224
